# GO Cellular Component 2015

Organism: Homo sapiens
Source: Enrichr library Enrichr Libraries Most Popular Genes
Set type: genes that appear most often in gene set libraries or data types
Resource: http://amp.pharm.mssm.edu/Enrichr

Genes (115):
- DLG1 (discs large MAGUK scaffold protein 1)
- AKAP6 (A-kinase anchoring protein 6)
- CAV1 (caveolin 1)
- CDH1 (cadherin 1)
- RUVBL2 (RuvB like AAA ATPase 2)
- HLA-DQA2 (major histocompatibility complex, class II, DQ alpha 2)
- PRKACA (protein kinase cAMP-activated catalytic subunit alpha)
- VAMP2 (vesicle associated membrane protein 2)
- ARRB1 (arrestin beta 1)
- CHRNA7 (cholinergic receptor nicotinic alpha 7 subunit)
- APOA1 (apolipoprotein A1)
- CAMK2D (calcium/calmodulin dependent protein kinase II delta)
- ACTN4 (actinin alpha 4)
- MAPK1 (mitogen-activated protein kinase 1)
- ANXA2 (annexin A2)
- RAB14 (RAB14, member RAS oncogene family)
- ITGA3 (integrin subunit alpha 3)
- DRD2 (dopamine receptor D2)
- MAP2K2 (mitogen-activated protein kinase kinase 2)
- B2M (beta-2-microglobulin)
- SPARC (secreted protein acidic and cysteine rich)
- LAMP1 (lysosome associated membrane protein 1)
- MYH10 (myosin heavy chain 10)
- CAV2 (caveolin 2)
- EPHA4 (EPH receptor A4)
- HLA-B (major histocompatibility complex, class I, B)
- CDC42 (cell division cycle 42)
- ANK3 (ankyrin 3)
- CLN3 (CLN3 lysosomal/endosomal transmembrane protein, battenin)
- IFT88 (intraflagellar transport 88)
- CTNNB1 (catenin beta 1)
- ADORA1 (adenosine A1 receptor)
- PTK2B (protein tyrosine kinase 2 beta)
- LDLR (low density lipoprotein receptor)
- ATP6V0D1 (ATPase H+ transporting V0 subunit d1)
- ACTN1 (actinin alpha 1)
- TCP1 (t-complex 1)
- PKD2 (polycystin 2, transient receptor potential cation channel)
- TUBG1 (tubulin gamma 1)
- MACROH2A1 (macroH2A.1 histone)
- ACTN2 (actinin alpha 2)
- SIRT1 (sirtuin 1)
- LRP1 (LDL receptor related protein 1)
- IGF2R (insulin like growth factor 2 receptor)
- LRRK2 (leucine rich repeat kinase 2)
- SCNN1A (sodium channel epithelial 1 subunit alpha)
- APC (APC regulator of Wnt signaling pathway)
- PAFAH1B1 (platelet activating factor acetylhydrolase 1b regulatory subunit 1)
- H2AX (H2A.X variant histone)
- CD63 (CD63 molecule)
- CNTNAP2 (contactin associated protein 2)
- AP1G1 (adaptor related protein complex 1 subunit gamma 1)
- SLC11A2 (solute carrier family 11 member 2)
- DAB2 (DAB adaptor protein 2)
- GJA1 (gap junction protein alpha 1)
- RAB27A (RAB27A, member RAS oncogene family)
- HLA-DRB5 (major histocompatibility complex, class II, DR beta 5)
- HLA-DRB4 (major histocompatibility complex, class II, DR beta 4)
- ITGAV (integrin subunit alpha V)
- RAC1 (Rac family small GTPase 1)
- HLA-DPB1 (major histocompatibility complex, class II, DP beta 1)
- GRIN1 (glutamate ionotropic receptor NMDA type subunit 1)
- GPER1 (G protein-coupled estrogen receptor 1)
- ITGB1 (integrin subunit beta 1)
- TF (transferrin)
- PI4K2A (phosphatidylinositol 4-kinase type 2 alpha)
- IQGAP1 (IQ motif containing GTPase activating protein 1)
- KCNJ11 (potassium inwardly rectifying channel subfamily J member 11)
- HLA-DRA (major histocompatibility complex, class II, DR alpha)
- ANK2 (ankyrin 2)
- CA4 (carbonic anhydrase 4)
- CASK (calcium/calmodulin dependent serine protein kinase)
- RUVBL1 (RuvB like AAA ATPase 1)
- EZR (ezrin)
- ITGB3 (integrin subunit beta 3)
- CALR (calreticulin)
- JUP (junction plakoglobin)
- YWHAZ (tyrosine 3-monooxygenase/tryptophan 5-monooxygenase activation protein zeta)
- PSEN2 (presenilin 2)
- DAG1 (dystroglycan 1)
- NTRK2 (neurotrophic receptor tyrosine kinase 2)
- SHANK2 (SH3 and multiple ankyrin repeat domains 2)
- MYO5A (myosin VA)
- ATP6V0A4 (ATPase H+ transporting V0 subunit a4)
- ACTB (actin beta)
- HLA-C (major histocompatibility complex, class I, C)
- CAT (catalase)
- HLA-DQA1 (major histocompatibility complex, class II, DQ alpha 1)
- CXADR (CXADR cell adhesion molecule)
- CLTC (clathrin heavy chain)
- APOE (apolipoprotein E)
- PINK1 (PTEN induced kinase 1)
- SNCA (synuclein alpha)
- DLG4 (discs large MAGUK scaffold protein 4)
- CBX5 (chromobox 5)
- MYO6 (myosin VI)
- HLA-DRB3 (major histocompatibility complex, class II, DR beta 3)
- RAB5A (RAB5A, member RAS oncogene family)
- GRIA1 (glutamate ionotropic receptor AMPA type subunit 1)
- CD74 (CD74 molecule)
- HLA-A (major histocompatibility complex, class I, A)
- EGFR (epidermal growth factor receptor)
- PGM5 (phosphoglucomutase 5)
- MYH9 (myosin heavy chain 9)
- APP (amyloid beta precursor protein)
- RAB8A (RAB8A, member RAS oncogene family)
- SIRT2 (sirtuin 2)
- HLA-DPA1 (major histocompatibility complex, class II, DP alpha 1)
- PSEN1 (presenilin 1)
- HLA-DQB1 (major histocompatibility complex, class II, DQ beta 1)
- MYO7A (myosin VIIA)
- APOB (apolipoprotein B)
- HLA-DQB2 (major histocompatibility complex, class II, DQ beta 2)
- DST (dystonin)
- HLA-DRB1 (major histocompatibility complex, class II, DR beta 1)
